# A704

Organism: Homo sapiens
Source: Harmonizome dataset CCLE Cell Line Gene Expression Profiles
Set type: cell line
Association: gene-cell line associations by differential expression of gene across cell lines
Measurement: gene expression by microarray

Human kidney adenocarcinoma cell line, established from a 78 years old male. (BRENDA Tissue and Enzyme Source Ontology, BTO_0004583)

High expression (902):
KCTD4, TNFAIP6, UGT2A3, RNF212, GUCA1C, TIMD4, FAM149A, PKHD1, DYNC2I1, LYG1, BBS10, CROCCP3, FLJ37035, NPHP1, COX7C, UQCRQ, ACADL, THAP2, LOC284395, CDKL3, UBE2B, UQCR11, DPY19L2, ASB17, MAMDC4,
METTL26, COXFA4, CLK4, RNLS, C16orf46, BLOC1S1, COX7B, NAA38, OSBPL8, KRCC1, IAH1, RPS27L, CEP290, LEPROT, HINT1, WASHC4, COX14, DERA, BIVM, LSM5, RWDD3, ACTR6, NR1H4, STARD3NL, MNS1,
UQCC6, KGD4, ETAA1, TLCD4, LOC728730, WDFY3-AS2, GK2, NTAN1, DNAAF4, THAP6, CEP20, COMMD8, COX5B, MCRIP2, PFDN5, RLIG1, CISD1, CCNYL2, ZCCHC10, SEC24B-AS1, COA1, SMIM26, ZNF626, RPL13P5, EEF1E1,
STAG3L4, TEX30, CFAP221, LOC100506498, FABP6, LINC00112, LOC100507311, CLTRN, TRAV30, ADORA2A-AS1, COQ7, CCDC148, ST20, TLR3, SPEF1, CTAGE11P, ACSM1, CFAP36, CISD2, KANSL1L, CIAO2A, MRPL33, MRPL43, HOGA1, HYMAI,
MIX23, ARRDC3, TMEM126B, MADCAM1, CYB5A, PBLD, DPY19L1P1, ITGAE, LOC100507487, CMC4, NUDT12, COX7A2, TTC33, SKP1, TRIM52, MYL5, OR2H2, SYCE1L, NDUFB2, NDUFA7, TXNDC9, HTRA4, ZNF32, NOP10, MGC24103,
IKBIP, NPY5R, LAMTOR3, LAMTOR4, PDZD2, HECTD2, THAP1, VPS29, SPINK13, RRN3P3, TRPC7, LOC441204, PAX2, BDH2, SLC28A1, NDUFS4, NFYB, C12orf60, MED11, EFHB, DRC3, ZBTB41, NAP1L1, ZNF785, LOC100506098,
MED7, ARL6IP4, MZT2B, TMBIM4, PSMA2, TMEM14C, CHCHD5, TAS2R38, DYNC2LI1, GPRC6A, LOC100507537, SLC2A2, MRPL23, INTS4P1, TMEM256, GPR52, FPGT, FBXL5, HSBP1L1, STKLD1, KLKB1, ADAM1A, SLC17A2, PSMG3, LOC401320,
CAPZA2, HCFC1R1, ARMC10, COMMD10, SLC23A3, SLC17A3, CHST9, LOC100422737, LOC100505985, NDUFB3, KRABD3, NDUFC1, ERLN, IQUB, HNMT, BICD1, LOC100288911, IFT80, TRPT1, CNIH4, RSPH14, LOC100507283, ZNHIT3, DEPDC4, ZNF83,
ZSCAN20, PPCS, IFT22, FAM229B, LOC100506691, GRM6, MIR23AHG, ZBED11, LOC100506124, BBOX1, HILPDA, MIR3936HG, NFKBIZ, SH3GL1P2, ANAPC10, TAS2R14, MRPL42, UPB1, DRD3, CRYZ, PJVK, DPYS, MYL6B, TRIQK, MYNN,
POU5F1P3, MSANTD2, SNRNP27, TBK1, SPX, SRI, TMEM212, NDUFA2, RPS19BP1, AIMP1, LAMTOR5, RNF207, ADAM7, TRIAP1, LOC100289230, LMNTD2, FAM110C, SPAG17, WDFY3, DGCR5, GLIPR1L1, TSPAN12, AQP4-AS1, NIT2, FRG1,
LOC100131496, TMCC1, COA6, ACMSD, SNX10, SLCO4C1, TRAV34, TRIM15, ATP5F1C, PXMP2, GAS2L3, CCDC90B, COXFA4L2, FAM13B, PPP3R2, HOXD-AS2, TRIM10, SLC17A1, LOC100505498, OR12D2, EGOT, FAM216A, C9orf163, CETN3, SETD4,
DPCD, TCEAL8, LRRC52, PLEKHA5, TEFM, LYRM1, KLHDC7A, RIDA, SLC25A30, SULT1C4, FDX2, NOVA2, GUK1, TMEM60, LOC388942, METTL25, BRICD5, LOC100287576, CRB3, ACOT13, NPFF, MED31, NRAP, HLA-F-AS1, DMGDH,
TRAM1, ALPK2, BHMT2, GIN1, DCUN1D4, GALNT11, IQCK, SLF2, MTIF3, GLYATL1, C11orf58, ORC4, TMEM128, LOC151760, NDUFA6, C5orf15, CEACAM19, CCDC198, ADAMTS9-AS1, LOC285692, LINC00299, RAD54B, COX6A2, DUSP23, OR2B2,
UNC5CL, PHEX, LOC285740, MTFP1, MTCP1, CFAP69, ANAPC16, RPS20, TMEM116, LINC00092, METTL21EP, RHOXF1, MORN2, IL15, TMEM219, MALSU1, CALCRL, INSIG2, TPK1, C5orf24, DAPK1-IT1, OGFRL1, MIGA1, MRPL46, TMPRSS11B,
MZT2A, FAM193B, DEMA1, WDR72, FLJ45513, SLC5A9, LRAT, NDUFA1, ADAM29, MPC2, HNF4G, TECTB, PCNP, LOC692247, ZBED8, NLRP9, TMEM14B, MRPL15, SLC25A34, RIC8B, ASZ1, SPAG16, FLJ32955, FLJ32790, PFDN4,
COPS2, IL18BP, ARL5A, PTAR1, LUZP4, TMEM14A, PWWP2A, JRKL, SNRNP25, TRIM78P, ASPA, MRPL57, TEX41, LENEP, LENG8, FBXO17, NME3, MTCL1, CCDC160, AFTPH, CAPS2, BRS3, BNIP3, ZCRB1, DCTN6,
RPL36, BAD, AFP, SCP2, H1-6, MST1L, RPL23, WARS2, LCA5L, PRR30, PRKAA2, ENKUR, SPAG4, CCDC116, CBR4, GRIA4, NFU1, MRPS23, PPP1R3B, UXT, ARL1, EVI2A, NUDCD2, USP15, METTL15,
QRFPR, KCNE2, LOC100506207, FAM13A, SYTL2, RERG, SLC25A2, KCMF1, RGS22, SLITRK4, GPX4, ATP5ME, NDUFAF5, KATNBL1, METTL9, COMMD2, LOC100507403, OR8G1, DAOA, UQCRB, LINC00612, KRR1, EFNA5, MTNR1B, LRRC37A3,
MRPL1, SLC19A4P, DUSP19, RPA3, TP53TG1, ALG14, GUCY1A1, C12orf75, CHCHD1, BORCS7, RBM46, NDUFA5, LOC100130357, RIT1, KLRD1, MAP3K7CL, MAT2B, GTF2H1, CAMTA1, SOFU1, CKS2, CD40LG, FIS1, SERPINB12, TEX12,
COPS9, OCIAD2, BBIP1, TCTN1, TARBP2, UBE2D2, TM2D1, FAM204A, CFAP68, PDZK1IP1, SDHAF4, LOC440117, NEDD4, C6orf58, LDHAL6A, GSAP, CIB1, PDCL2, LRRK2, LGALS2, GNGT1, FUOM, LOC100507480, MAPK15, ECHDC2,
KCNIP4, TPI1, ASB14, GPN1, KBTBD3, LOC100506675, DRAM1, HMGN3, SCOC, CSN2, LOC100130111, LRTM3, SMIM10, CES5A, HOXA4, PPP1R9A, TBX22, LOC400620, MON2, SPATA4, NENF, CAGE1, B9D1, SMAD5-AS1, GPR62,
HSD3B7, NAV2-AS4, MAD2L1, COMMD6, PCDHGA1, MRPL54, SREK1IP1, ATP5PO, SEC61G, TMEM141, NDUFS5, B9D2, C1orf53, CENPU, ADAMTS3, WWTR1-AS1, COX7A2L, CLRN3, MEIG1, ERVW-1, FBXO8, TRAV12-2, ZC3H7A, MIF, STARD6,
POGLUT2, TEX9, CFAP96, GFER, LARP7, PHAX, GPR34, ANKAR, FHIP2A, BET1, MIA2, PLEKHA1, TMEM106C, LOC100507520, DNAH11, XRCC4, SLC15A4, MYO15A, HIKESHI, COA3, AQP4, ZNF500, CSAD, GNRH1, SNX7,
LINC02961, ELOB, DYNLL1, BHMT, IMMP2L, SPCS3, DNAJC19, ATP5MF, IFNB1, CDH16, NDUFB10, PCED1A, UQCC3, AP1S3, TRIM5, H4C6, MIR210HG, CIMAP2, FAHD1, TMEM72-AS1, ISCU, NUDT13, RGS14, MTMR10, PPIEL,
THAP3, IFT20, SNRPE, WDR91, SBSPON, ABRA, TDRD3, PCMTD1, HMGN4, NDFIP2, LEPR, SLC3A1, CCL19, DTWD1, ERICH6, OR12D3, LOC100507156, PRODH2, LACTB2, GARIN2, COL19A1, SULT1A1, SIGLEC11, ANKRD37, RASSF6,
GLS, FOSB, MRPL32, TRAM1L1, CYLC2, EFHC1, LOC100271832, POLK, ZBBX, PRSS53, ATG12, GPN3, EID3, PIGB, MGST3, PEX2, DNAJC24, UBAP1L, TSSK2, UQCR10, GUCY1B1, OSTC, CPNE8, LINC02901, PHKA2,
MSRB2, C10orf62, BLOC1S2, BICC1, FCHO2, HEMK2, DEFA4, NLGN1, TRPM7, UFM1, RBM7, FNDC9, LOC100506354, COMTD1, LOC100506302, BNIP3L, ECI1, ADAMTS9-AS2, PYROXD1, EGLN3, DNAH5, SMIM20, C1QL1, ANGPT4, APOBEC3D,
COPS4, SLC16A4, ARHGAP42, ZNF436-AS1, PP2D1, PPFIA4, LSM2, LOC100131691, IL7, PIGP, MACF1, EDDM3B, NDUFA11, CALHM4, C8orf58, CBX3, MAP3K21, CAPN12, OST4, DNAH8, SNAPIN, LOC100506504, PLCB4, LINC01587, IFNA5,
POLR2H, CCDC24, NUDT15, COA5, XRCC2, SLC41A2, SPART-AS1, KLF8, GSG1, EMC2, PUS7, C12orf76, WASHC3, BCORP1, DORIP1, CREB5, TLCD5, MYBL1, CFLAR-AS1, DEFB132, RAX2, NMB, CCDC50, ELOVL7, TRAPPC5,
CYP2C9, S100G, ENPEP, FCAR, ATP5MG, HYI, KHDC1, SLC25A16, TMEM106B, GPHA2, KRTAP10-11, C12orf57, MAPK10, TMEM207, RAD9B, UGT3A1, NR3C1, IFI27L2, TTTY10, PPIP5K2, AK4, C4orf33, CNBD2, DBI, FGF16,
SPMIP9, OLIG3, GET1, SPINK7, GLIS1, LOC100130700, FUNDC1, LINC00479, SMG7-AS1, RAB9B, PRKAG2, LRRC55, IFTAP, NT5C3A, FAM170B, VEPH1, DNAJC6, MRPS33, NXNL2, LINC02880, LY96, SFRP4, SERPINA2, C8orf48, HSCB,
TMEM126A, SPATA25, MRPL14, CCNG1, YTHDC1, CYP4V2, SLIRP-OT1, EPHA7, BTG1, POLR2K, LOC100506489, CARD16, LINGO3, KCNJ8, RMND1, INO80C, TMEM217, ATP5MC3, NDUFB4, TXNDC17, RAB24, RHOBTB1, SLC37A3, TERB1, CFAP276,
RNF181, IMPA1, NEB, ZNF414, PABPC4L, GPR180, LOC100507291, RBX1, MCTP1, CFAP97, WWC2, ZNF300, TAAR5, ETFBKMT, PSTK, MICAL3, LOC100505650, DNAI7, PIH1D2, ACSM5, C19orf47, KIAA0319, GP5, BRI3, KRTAP8-1,
SAT2, LOC440704, NOL3, C18ORF21, TMEM31, CEP83, CREBL2, PRR23E, ADRA2B, SLC4A9, OPN5, ZFY-AS1, GBP1P1, HCG27, ADAM2, TMEM232, ZNF611, SAG, NBN, SCN9A, PRKY, GC, BNIP1, FAM162A, SUB1,
VXN, SAXO1, MED21, ADAMTS20, PRDM11, POLN, CYP3A4, LOC100507654, MSH4, RPL23AP32, KRTAP9-9, PLEKHH2, RBIS, VCAM1, NNMT, LOC153684, KIF12, IFNGR2, TUBA4B, ERGIC2, NRAS, CDC73, ARHGAP24, CD1B, KIF17,
TRIM69, MOCS2, SEMA5B, SNX13, LOC283914, SLC10A2, ANXA4, CPS1-IT1, LOC100130950, MROH2A, ST20-AS1, LINC00174, MAP10, SLC60A1, STX2, TDP2, STMP1, DECR2, DNAJB13, KLF6, TRDMT1, MINDY2, TRIM6, SPP2, GOLGA2P5,
CEP126, CFAP47

Low expression (821):
COPA, YTHDF2, SF3A1, SF3B3, SART1, CCNK, HYOU1, PRPF6, NUP93, DYNC1H1, COPB2, SEC61A1, DDB1, AARS1, SNW1, ATF6, KHDRBS1, DDX24, PIGO, DCTN1, PRPF8, NSF, SCAP, RBM42, AKAP8L,
RANBP2, SLC41A3, BBLN, TERF2, RPN2, GANAB, ATP6AP1, AP2B1, PPP1R8, TUBB4B, EMC1, HCFC1, SNX8, SUPT16H, NCBP1, WDR82, KLC1, NOP9, DHX38, AREL1, PRPF19, UBE2R2, KIAA0586, TMEM131, WASF2,
MAD1L1, VCP, TMED10, PCCB, POR, EIF4A3, TOP1, DNAJB11, CKAP5, GMEB1, SF3B2, ELMO2, PSEN1, RNF220, SEC16A, DDX28, HNRNPR, ALAS1, STIP1, DHX8, SLC39A7, HACL1, LARS2, SRRM1, NUP214,
DHX30, CIZ1, KPNA6, PIGU, SRP54, DDOST, PYCR2, SRPRA, ZGPAT, ZNF783, PRMT5, CNOT1, NUDC, EIF4G1, TINF2, BRD4, RDH11, KDM1A, EHMT1, ACIN1, GTF3C5, SLC52A2, BAG6, TOX4, PAF1,
THRAP3, VHL, PDCD6IP, UBAP2L, CAPZB, SURF6, ARCN1, CLPTM1, TAF15, CHD4, CCDC85C, COPG2, HNRNPUL2, C6orf47, GTF2H4, BCAP29, ABHD16A, HNRNPA0, DDX19A, MLLT1, SNRNP200, HDGFL2, CDK5RAP2, TOR1B, CTCF,
GFM1, UBAP2, UGGT1, RING1, ABHD2, SYVN1, SURF4, TPRA1, IARS1, GOT2, ZC3H18, XRCC5, PPP3R1, REPS1, HSP90AB1, TFIP11, DOLK, ERG28, RALY, TMEM39B, NUCLEOLIN, DCAF7, NELFB, MAPK1IP1L, TBC1D13,
INTS5, GRB2, BLCAP, TM9SF1, CSTF2, RNF20, TRIM28, SUPT6H, MED25, EPRS1, ASCC2, CHTF8, WARS1, HMGA1, PPP6R1, AGO1, PRPF4, GTF3C4, ZNF561, BSG, PAPSS1, ARHGEF37, CHD8, HARBI1, QRICH1,
DNAAF6, ASPSCR1, GLG1, GRN, DIAPH1, CPSF2, CSTF1, RAD54L2, ACD, ARF1, PTBP1, SND1, MYH13, UBA1, ATP1A1, HNRNPUL1, MED1, ADNP, QSOX2, KARS1, MAP4K2, AP1B1, OXA1L, LIG3, TEX2,
ALMS1, CTNNBL1, ACACA, PUM1, SMARCD2, DHX9, YLPM1, GPR20, NUP98, MED12, SLC25A44, DPF2, GORASP1, LRRC8A, ZNF777, MED27, ZBED4, UBTF, ARHGEF1, CAD, KPNB1, DGKZ, PPP1R10, TNK2, DGCR2,
GLB1, BRPF1, ADAM23, LOC100507516, TTLL5, KRI1, BIRC7, METTL13, TM9SF4, SEC13, DDX27, EDC3, MAX, GTF2F1, DCAF11, CHMP4B, UPF1, TSTD2, GNL2, HSPBP1, AP3D1, RABGGTA, NCSTN, ARID1A, EEF2,
EXOSC6, DCPS, VARS1, CNOT10, ABCF1, SUGT1P1, UBALD2, AP1G1, U2AF2, AAR2, EIF3A, TXLNA, RFT1, RNF123, PARP2, GBF1, SPOUT1, ARHGDIA, SNRK, CARM1, DOLPP1, ZC3H4, ACOX1, HNRNPK, SMARCC1,
FBXO31, MAPRE1, GNAS, EFTUD2, INO80, ODF2, NOC2L, SERINC3, SLC7A1, CLSTN1, PSMD1, HDAC1, PPFIA1, MARS1, NOL6, DNAJC5, PPT1, CLTC, SUPT5H, TMEM203, VPS35, PRKDC, WBP2, SP2, FBXO7,
CHERP, RUVBL1, NUP133, TARS2, SCAF8, PUF60, NAT8B, SRP68, PIGT, OS9, BRCC3, PSMD6, RNF25, LSM14B, EDC4, EIF4G3, SLC27A4, DLST, SLC1A5, RIOX2, RNF167, FZR1, NONO, SCYL1, ZNF207,
ABHD14A, PSMD3, SEL1L, PARP1, TRIM11, SUN2, GORASP2, NUP188, PTPRA, TPM4, CTPS1, XPO5, HDLBP, PPP2R1A, RBM15B, MICALL1, MTOR, HTATSF1, AHSA1, NAT10, RRS1, TATDN2, ANP32CP, GTF3C2, RPTOR,
GMPPB, RNF26, GRK2, TPX2, PSME3, SRBD1, TMEM115, NCAPD3, MCL1, UBQLN1, PCK2, TOMM34, BLTP2, ASB6, PDIA6, USP20, SAMD1, PRPF3, GMPR2, SH3BP5L, MUL1, SYMPK, TBC1D5, U2AF1, PRKCD,
LOC100289092, BCAP31, HSF1, DHRS11, PLD2, APEX1, NMT1, BAHD1, YY1AP1, MGAT2, MKRN2, P4HB, PAQR7, GTPBP1, FANCE, CALM1, SLC39A9, ACSL3, TGOLN2, BCAS3, XRCC1, RAVER1, RBM10, PIK3R4, PSMD2,
YY1, WWP2, YWHAB, KHSRP, CNPY3, AQR, APMAP, MEPCE, BCLAF1, CBX4, PRCC, SETD2, DHX16, TRRAP, WDR5, DHX34, TTC39B, RANGAP1, GPKOW, C6orf89, AGO2, CASC3, HNRNPL, GCC1, BRF1,
EEIG1, ATAD3A, LARP1, USP39, ZNF416, RAE1, CMTR1, ACTG1, SLC7A5, PATL1, ZNF638, CCDC47, LDLR, MAPKAP1, POLR3D, ANKRD17, PPP5C, FARSA, RAB11FIP3, SRSF4, GART, KDM2A, ATP1B3, DPAGT1, KDELR1,
ATG13, SEC24C, PRRC2A, ALG2, ALG3, RNF40, ENOX2, RPRD2, DDX3X, CCDC22, OGFOD1, SMG8, GIT1, PPP2R5D, YIF1A, FBXO30, TEDC1, TAF1, ADAR, RAB7A, VPS37C, HNRNPM, PHF12, CARS1, NUCB1,
PLEKHM1, ARHGEF11, CCT3, EIF2B2, NAA35, SLC67A2, DPP3, DDX20, TOP2B, SRPRB, NSDHL, FAM221B, TMEM250, CATSPER2, PIAS1, LAMP1, SRF, TPRN, ATP6AP2, PABPC3, USP19, ZNF672, MIA3, AKR7A3, WDR83,
EIF2B4, NELFCD, GCDH, TKT, SNRPB, SPCS1, NR2F6, LAS1L, IP6K1, MED6, GPN2, ZDHHC18, KHNYN, MAPK3, TCP1, PTDSS1, DNAJA1, LPCAT3, STIMATE, RRP12, ELAC2, PGAP3, EIF5B, IGF2R, SMC1A,
SLC31A1, DERL1, LOC100505570, RHOA, ZFYVE26, ZDHHC5, ORMDL3, SCD, POLR1A, ACTR1A, PRORP, PPP2R5C, ESM1, RALGAPB, ATRN, ACTB, SAE1, PYGO2, SAP130, GPR107, ERP29, LENG1, AGTPBP1, CCDC97, KPTN,
GPR25, PRKCSH, CACTIN, MARK2, ZNF496, ATP13A1, NSUN2, TAMM41, TAB2, ARHGEF18, RTCB, USP10, LMNB2, AKT1, DDX1, PEPD, B3GALT6, TNRC18, MTHFD1, BAP1, RTRAF, UVRAG, HNRNPD, ZFPL1, LRRC4B,
DNAAF10, GEMIN4, N4BP1, MED22, FOXK2, USF3, PLD3, HSPA4, GNL3L, DYNC1LI1, SPECC1L, SLC35C1, FIP1L1, SREBF2, FDFT1, LETM1, SLC66A1, MPV17L2, TLN1, TARS1, SPRYD3, EIF3I, LSS, FAM120A, ASH2L,
TUBB, MRPS2, CSRP1, MGA, RAB1B, SLX9, HEATR1, PDE12, SACK1E, MKI67, ALG8, TBL3, CT83, IER5, HSPH1, DHCR7, SCRIB, IPO4, H1-10, OXSR1, USP36, RPUSD3, NRM, NUDT21, ZNF628,
PELP1, RAD21, SLC71A2, ARIH1, PMPCA, MEN1, ATP13A2, RBSN, CCT7, CNTRL, HMGCR, MYH9, SSRP1, ELP1, MARK3, INPP5K, LRRC59, OSBP, APEH, PIP4P1, CDCA4, TRAPPC12, SRSF5, PATZ1, SLC20A1,
GCN1, IL4I1, MCOLN1, APH1A, LYPLA2, EVI5L, NR2C2, PPP1R9B, NXF1, PPY, RPA1, RRP1, RALGDS, TMEM164, CSNK2A1, DNMT1, ILF2, IK, RBM23, ARF6, PREB, GATAD2A, ZDHHC24, ADGRF1, SLC19A1,
MED16, ZP4, IMPDH2, UQCRC1, LRP8, BCORL1, KIF2A, ANKRD27, EIF3D, GARS1, HS3ST6, ALDH1B1, ADRM1, FBXW2, OPN4, MFSD1, PIGS, TRBV7-3, RBBP7, VIRMA, TMEM131L, ASMTL, INCENP, ELOA, DHDDS,
LTV1, SLC3A2, PBRM1, SLC5A6, AMBRA1, CPSF3, S100A6, NCAPD2, ATP6V0D1, PSMG1, EML2, AUNIP, SNRNP70, EXT2, PQBP1, SIPA1L1, JMJD4, CDC40, ERF, TMEM259, SYT6, UBP1, MTA1, MAN2B2, PXK,
SLC9A1, LOC146513, NFATC3, JMJD7, NGDN, GPAA1, SEPTIN2, ZNRF1, GPT2, SIN3A, PSMD11, AZGP1P1, NCOA3, MRPL38, CRELD2, PSMB1, MON1B, WDR70, KRTAP9-3, TSR2, ZDHHC14, PRMT2IP, RCOR1, OPA3, KIDINS220,
RANBP3, MXRA8, UBAP1, ARMC7, ZFYVE1, MAP2K2, RAD23B, XRN2, RIMS1, EAF1, CLP1, WDR48, DCP1A, RASA2, ARIH2, OTUD5, TPP1, PRRC2C, HCG11, TOR3A, GPAM, ARHGEF3, STX5, PRMT1, SDE2,
TBCB, CCDC6, MSH6, SUSD6, GPATCH3, EDEM3, TMEM214, STT3A, AATF, ENTR1, GAR1, PAK2, CKMT2, GPS1, POLA1, KAT14, MVD, MARK4, CSK, ECD, FAIM, PAPOLA, BCR, ZNF609, NRBP1,
TDP1, MGAT5B, ARHGAP35, TM9SF2, LONP2, POLDIP3, CENPBD1P, BMF, AP3B1, ZBTB26, ZFR, NCLN, DNAJC7, ZW10, C6orf118, RAB5C, NAGA, YIPF3, IFI30, ICMT-DT, API5
